Compound: ISONIPECOTIC ACID
Species: Homo sapiens
Database: DGIdb

Targets (11):
- GABRA5 (gamma-aminobutyric acid type A receptor subunit alpha5): agonist; GuideToPharmacology
- GABRR3 (gamma-aminobutyric acid type A receptor subunit rho3): inhibitor; GuideToPharmacology
- GABRR2 (gamma-aminobutyric acid type A receptor subunit rho2): inhibitor; GuideToPharmacology
- GABRR1 (gamma-aminobutyric acid type A receptor subunit rho1): inhibitor; DTC, GuideToPharmacology
- GABRA1 (gamma-aminobutyric acid type A receptor subunit alpha1): agonist; DTC, GuideToPharmacology
- GABRB2 (gamma-aminobutyric acid type A receptor subunit beta2): DTC
- GABRA6 (gamma-aminobutyric acid type A receptor subunit alpha6): agonist; GuideToPharmacology
- GABRA4 (gamma-aminobutyric acid type A receptor subunit alpha4): agonist; GuideToPharmacology
- GABRG2 (gamma-aminobutyric acid type A receptor subunit gamma2): DTC
- GABRA3 (gamma-aminobutyric acid type A receptor subunit alpha3): agonist; GuideToPharmacology
- GABRA2 (gamma-aminobutyric acid type A receptor subunit alpha2): agonist; GuideToPharmacology
